# decreased food intake

Organism: Mus musculus
Source: Mouse Genome Informatics, Mammalian Phenotype annotations of single-gene genotypes

reduction in the total number of calories or food amount taken in over time when compared to the normal state

Genes whose perturbation gives this phenotype (124):
- Cpt1c (carnitine palmitoyltransferase 1c): Cpt1c<tm1Mdln>/Cpt1c<tm1Mdln> PMID:16651524
- Kcnj6 (potassium inwardly-rectifying channel, subfamily J, member 6): Kcnj6<wv>/Kcnj6<wv>
- Tnn (tenascin N): Tnn<tm1b(KOMP)Wtsi>/Tnn<tm1b(KOMP)Wtsi> PMID:33552067
- Rapgef3 (Rap guanine nucleotide exchange factor (GEF) 3): Rapgef3<tm1.1Chen>/Rapgef3<tm1.1Chen> PMID:23263987
- Nmur2 (neuromedin U receptor 2): Nmur2<tm1Dgen>/Nmur2<tm1Dgen> PMID:19324999
- Dynlt2b (dynein light chain Tctex-type 2B): Dynlt2b<tm1e(EUCOMM)Wtsi>/Dynlt2b<tm1e(EUCOMM)Wtsi>
- Pparg (peroxisome proliferator activated receptor gamma): Pparg<tm1Tka>/Pparg<+> PMID:10549291
- Kctd1 (potassium channel tetramerisation domain containing 1): Kctd1<Mhdahst014>/Kctd1<+> PMID:28818080
- Ulk4 (unc-51-like kinase 4): Ulk4<tm1a(KOMP)Wtsi>/Ulk4<tm1a(KOMP)Wtsi> PMID:27445138
- Sln (sarcolipin): Sln<tm1Peri>/Sln<tm1Peri> PMID:22961106
- Npy5r (neuropeptide Y receptor Y5): Npy5r<tm1Aka>/Npy5r<tm1Aka> PMID:10698177
- Ucn2 (urocortin 2): Ucn2<tm1Pbl>/Ucn2<tm1Pbl> PMID:16707802
- Slc27a5 (solute carrier family 27 (fatty acid transporter), member 5): Slc27a5<tm1Asta>/Slc27a5<tm1Asta> PMID:16618417
- Opn3 (opsin 3): Opn3<tm2b(EUCOMM)Wtsi>/Opn3<tm2b(EUCOMM)Wtsi> PMID:31968245
- Ctsd (cathepsin D): Ctsd<tm1Cptr>/Ctsd<tm1Cptr> PMID:7641679
- Bach2 (BTB and CNC homology, basic leucine zipper transcription factor 2): Bach2<tm1b(EUCOMM)Wtsi>/Bach2<tm1b(EUCOMM)Wtsi>
- Prkab1 (protein kinase, AMP-activated, beta 1 non-catalytic subunit): Prkab1<tm1Eihl>/Prkab1<tm1Eihl> PMID:19892703
- Gatm (glycine amidinotransferase (L-arginine:glycine amidinotransferase)): Gatm<tm1b(KOMP)Wtsi>/Gatm<tm1b(KOMP)Wtsi>
- Sik2 (salt inducible kinase 2): Sik2<tm1Lex>/Sik2<tm1Lex> PMID:24898145
- Prlhr (prolactin releasing hormone receptor): Prlhr<tm1Dgen>/Prlhr<tm1Dgen> PMID:17904108
- Ctf1 (cardiotrophin 1): Ctf1<tm1Msd>/Ctf1<tm1Msd> PMID:21803294
- C1qtnf5 (C1q and tumor necrosis factor related protein 5): C1qtnf5<tm1(KOMP)Vlcg>/C1qtnf5<tm1(KOMP)Vlcg> PMID:27143553
- Ube3a (ubiquitin protein ligase E3A): Ube3a<em1(IMPC)Hmgu>/Ube3a<+>; Ube3a<em1(IMPC)Hmgu>/Ube3a<em1(IMPC)Hmgu>
- Tmem68 (transmembrane protein 68): Tmem68<tm1a(EUCOMM)Wtsi>/Tmem68<tm1a(EUCOMM)Wtsi> PMID:37648867
- Drd2 (dopamine receptor D2): Drd2<tm1Ebo>/Drd2<tm1Ebo> PMID:7566118
- Dnm2 (dynamin 2): Dnm2<tm4.1Ics>/Dnm2<+> PMID:32809972
- Prcp (prolylcarboxypeptidase (angiotensinase C)): Prcp<Gt(KST302)Byg>/Prcp<Gt(KST302)Byg> PMID:19620781
- Neat1 (nuclear paraspeckle assembly transcript 1 (non-protein coding)): Neat1<tm1.1Shna>/Neat1<tm1.1Shna> PMID:25316907
- Negr1 (neuronal growth regulator 1): Negr1<m1H>/Negr1<m1H> PMID:22844493
- Hilpda (hypoxia inducible lipid droplet associated): Hilpda<tm1Xen>/Hilpda<tm1Xen> PMID:28739822
- Mlxipl (MLX interacting protein-like): Mlxipl<tm1Kuy>/Mlxipl<tm1Kuy> PMID:29669261
- Thra (thyroid hormone receptor alpha): Thra<tm1Brnt>/Thra<+> PMID:12869545; Thra<tm1.1Fcas>/Thra<tm1.1Fcas> PMID:21914860
- Glp1r (glucagon-like peptide 1 receptor): Glp1r<tm1Ddr>/Glp1r<tm1Ddr> PMID:23434938
- Cpe (carboxypeptidase E): Cpe<tm1b(EUCOMM)Hmgu>/Cpe<tm1b(EUCOMM)Hmgu>
- Wsb2 (WD repeat and SOCS box-containing 2): Wsb2<tm1b(EUCOMM)Hmgu>/Wsb2<tm1b(EUCOMM)Hmgu>
- Ghsr (growth hormone secretagogue receptor): Ghsr<tm1Lowl>/Ghsr<tm1Lowl> PMID:16322794
- Impact (impact, RWD domain protein): Impact<tm1.1Casb>/Impact<tm1.1Casb> PMID:31166980
- Acot13 (acyl-CoA thioesterase 13): Acot13<tm1Deco>/Acot13<tm1Deco> PMID:24072708
- Frrs1 (ferric-chelate reductase 1): Frrs1<tm1a(EUCOMM)Wtsi>/Frrs1<+>
- Npy1r (neuropeptide Y receptor Y1): Npy1r<tm1Tped>/Npy1r<tm1Tped> PMID:9623984
- Gpr82 (G protein-coupled receptor 82): Gpr82<tm1Shbg>/Gpr82<tm1Shbg> PMID:22216272; Gpr82<tm1Shbg>/Y PMID:22216272
- Trim37 (tripartite motif-containing 37): Trim37<Gt(RRO307)Byg>/Trim37<Gt(RRO307)Byg> PMID:27044324
- Camkk2 (calcium/calmodulin-dependent protein kinase kinase 2, beta): Camkk2<tm1.1Arm>/Camkk2<tm1.1Arm> PMID:18460329
- Agrp (agouti related neuropeptide): Agrp<tm2(HBEGF)Rpa>/Agrp<tm2(HBEGF)Rpa> PMID:18272480
- Mapk8 (mitogen-activated protein kinase 8): Mapk8<tm1.1Jcbr>/Mapk8<tm1.1Jcbr> PMID:23349837
- Rmi1 (RecQ mediated genome instability 1): Rmi1<Gt(pUHachi)0283Imeg>/Rmi1<+> PMID:20050919
- Abhd6 (abhydrolase domain containing 6): Abhd6<tm1a(EUCOMM)Hmgu>/Abhd6<tm1a(EUCOMM)Hmgu> PMID:26997277
- Cdkal1 (CDK5 regulatory subunit associated protein 1-like 1): Cdkal1<Gt(6062)Tgen>/Cdkal1<Gt(6062)Tgen> PMID:23173044
- Alk (anaplastic lymphoma kinase): Alk<tm2.1Ics>/Alk<+> PMID:24811761; Alk<tm2.1Ics>/Alk<tm2.1Ics> PMID:24811761
- Krt6b (keratin 6B): Krt6a/Krt6b<tm1Cou>/Krt6a/Krt6b<tm1Cou> PMID:10953016
- Htr2c (5-hydroxytryptamine (serotonin) receptor 2C): Htr2c<tm1.1Eme>/Y PMID:20394819; Htr2c<tm1.1Eme>/Htr2c<+> PMID:20394819
- Aspa (aspartoacylase): Aspa<tm1b(EUCOMM)Wtsi>/Aspa<tm1b(EUCOMM)Wtsi>
- Calca (calcitonin/calcitonin-related polypeptide, alpha): Calca<tm1.1(cre/EGFP)Rpa>/Calca<+> PMID:24121436
- Sema3a (sema domain, immunoglobulin domain (Ig), short basic domain, secreted, (semaphorin) 3A): Sema3a<tm1Mcf>/Sema3a<tm1Mcf> PMID:8849723
- Akr1b7 (aldo-keto reductase family 1, member B7): Akr1b7<tm1.1Anm>/Akr1b7<tm1.1Anm> PMID:22851578
- Flnc (filamin C, gamma): Flnc<tm1.1Rsdf>/Flnc<+> PMID:26472074
- Pmch (pro-melanin-concentrating hormone): Pmch<tm1Emf>/Pmch<tm1Emf> PMID:9872314
- Neurod2 (neurogenic differentiation 2): Neurod2<em1(IMPC)Hmgu>/Neurod2<em1(IMPC)Hmgu>
- Plin2 (perilipin 2): Plin2<tm1.1Asg>/Plin2<tm1.1Asg> PMID:23402988
- Mapk8ip1 (mitogen-activated protein kinase 8 interacting protein 1): Mapk8ip1<tm3.1Rjd>/Mapk8ip1<tm3.1Rjd> PMID:20679483
- Maf1 (MAF1 homolog, negative regulator of RNA polymerase III): Maf1<tm1.1Lnh>/Maf1<tm1.1Lnh> PMID:25934505
- Myh1 (myosin, heavy polypeptide 1, skeletal muscle, adult): Myh1<tm1Lnwd>/Myh1<tm1Lnwd> PMID:9382868
- Lep (leptin): Lep<ob>/Lep<ob> PMID:7560100
- Slc30a7 (solute carrier family 30 (zinc transporter), member 7): Slc30a7<Gt(XC827)Byg>/Slc30a7<Gt(XC827)Byg> PMID:17954933
- anx (anorexia): anx/anx PMID:6595305; anx/anx
- Cxcl14 (C-X-C motif chemokine ligand 14): Cxcl14<tm1Tha>/Cxcl14<tm1Tha> PMID:17724031
- Acbd5 (acyl-Coenzyme A binding domain containing 5): Acbd5<tm1a(EUCOMM)Wtsi>/Acbd5<tm1a(EUCOMM)Wtsi> PMID:33244184
- Cyp11a1 (cytochrome P450, family 11, subfamily a, polypeptide 1): Cyp11a1<tm1Bcc>/Cyp11a1<tm1Bcc> PMID:12145347
- Phospho1 (phosphatase, orphan 1): Phospho1<m1Jlm>/Phospho1<m1Jlm> PMID:20684022
- Or4m1 (olfactory receptor family 4 subfamily M member 1): Or4m1<em1Tshu>/Or4m1<em1Tshu> PMID:31230984
- Chrm3 (cholinergic receptor, muscarinic 3, cardiac): Chrm3<tm1Jwe>/Chrm3<tm1Jwe> PMID:11242080
- Hrh1 (histamine receptor H1): Hrh1<tm1Wtn>/Hrh1<tm1Wtn> PMID:15331534
- Cisd2 (CDGSH iron sulfur domain 2): Cisd2<tm1Tfts>/Cisd2<tm1Tfts> PMID:19451219
- Hnf4g (hepatocyte nuclear factor 4, gamma): Hnf4g<tm1Dgen>/Hnf4g<tm1Dgen> PMID:16945327
- Cystm1 (cysteine-rich transmembrane module containing 1): Cystm1<tm1b(EUCOMM)Hmgu>/Cystm1<tm1b(EUCOMM)Hmgu>
- Adipoq (adiponectin, C1Q and collagen domain containing): Adipoq<tm1Ish>/Adipoq<tm1Ish> PMID:23684624
- Foxo6 (forkhead box O6): Foxo6<tm1(KOMP)Vlcg>/Foxo6<tm1(KOMP)Vlcg> PMID:25944898
- Hmgn1 (high mobility group nucleosomal binding domain 1): Hmgn1<em1(IMPC)Ics>/Hmgn1<em1(IMPC)Ics>
- Vipr2 (vasoactive intestinal peptide receptor 2): Vipr2<tm1Hmh>/Vipr2<tm1Hmh> PMID:12239111
- Fads2 (fatty acid desaturase 2): Fads2<tm1Mtna>/Fads2<tm1Mtna> PMID:19351970
- Leprot (leptin receptor overlapping transcript): Leprot<tm1.2Damj>/Leprot<tm1.2Damj> PMID:38716728
- Pdcd6ip (programmed cell death 6 interacting protein): Pdcd6ip<em1(IMPC)Hmgu>/Pdcd6ip<em1(IMPC)Hmgu>
- Gcgr (glucagon receptor): Gcgr<tm1Mjch>/Gcgr<tm1Mjch> PMID:25157166
- Lypd3 (Ly6/Plaur domain containing 3): Lypd3<tm1(KOMP)Vlcg>/Lypd3<tm1(KOMP)Vlcg> PMID:27169360
- Slc5a1 (solute carrier family 5 (sodium/glucose cotransporter), member 1): Slc5a1<Gt(OST315271)Lex>/Slc5a1<Gt(OST315271)Lex> PMID:23149623
- Cldn17 (claudin 17): Cldn17<em#Prso>/Cldn17<em#Prso> PMID:35681477
- Hdac4 (histone deacetylase 4): Hdac4<em1Hcu>/Hdac4<em1Hcu> PMID:32153359
- Npc1 (NPC intracellular cholesterol transporter 1): Npc1<m1N>/Npc1<m1N> PMID:9950794
- Gpr101 (G protein-coupled receptor 101): Gpr101<em7036Tac>/Y
- Ptger1 (prostaglandin E receptor 1 (subtype EP1)): Ptger1<tm1Matb>/Ptger1<tm1Matb> PMID:17710229
- Arid5b (AT-rich interaction domain 5B): Arid5b<tm1Whit>/Arid5b<+> PMID:14651970
- Hcn2 (hyperpolarization-activated, cyclic nucleotide-gated K+ 2): Hcn2<ap>/Hcn2<ap> PMID:21593326
- Ccdc198 (coiled-coil domain containing 198): Ccdc198<em1Iad>/Ccdc198<em1Iad> PMID:37248239
- Alkbh7 (alkB homolog 7): Alkbh7<tm1.1Klng>/Alkbh7<tm1.1Klng> PMID:23572141
- Kctd15 (potassium channel tetramerisation domain containing 15): Kctd15<tm1b(EUCOMM)Wtsi>/Kctd15<+>
- Enpp1 (ectonucleotide pyrophosphatase/phosphodiesterase 1): Enpp1<ttw-Ham>/Enpp1<ttw-Ham> PMID:24770645
- Rcan2 (regulator of calcineurin 2): Rcan2<tm1Ypt>/Rcan2<tm1Ypt> PMID:21298050
- Fbn1 (fibrillin 1): Fbn1<em1Chop>/Fbn1<+> PMID:29106398
- Dll1 (delta like canonical Notch ligand 1): Dll1<tm1Gos>/Dll1<+> PMID:19562077
- Spop (speckle-type BTB/POZ protein): Spop<tm1b(KOMP)Wtsi>/Spop<+>
- Krt6a (keratin 6A): Krt6a/Krt6b<tm1Cou>/Krt6a/Krt6b<tm1Cou> PMID:10953016
- Htr6 (5-hydroxytryptamine (serotonin) receptor 6): Htr6<tm1Arte>/Htr6<tm1Arte> PMID:18755168
- Prkd2 (protein kinase D2): Prkd2<em1(IMPC)Hmgu>/Prkd2<em1(IMPC)Hmgu>
- Trib2 (tribbles pseudokinase 2): Trib2<Tg(Thy1-Trh/APP*)2.1Ingm>/Trib2<Tg(Thy1-Trh/APP*)2.1Ingm> PMID:21900558
- Npffr2 (neuropeptide FF receptor 2): Npffr2<tm1.1Hhzg>/Npffr2<tm1.1Hhzg> PMID:30413707
- Snap25 (synaptosomal-associated protein 25): Snap25<tm1.1Bark>/Snap25<tm1.1Bark> PMID:26195742
- Strbp (spermatid perinuclear RNA binding protein): Strbp<em1(IMPC)Hmgu>/Strbp<em1(IMPC)Hmgu>
- Phgdh (3-phosphoglycerate dehydrogenase): Phgdh<tm1b(KOMP)Wtsi>/Phgdh<+>
- Cldn12 (claudin 12): Cldn12<tm1.1(KOMP)Vlcg>/Cldn12<tm1.1(KOMP)Vlcg> PMID:31511021
- Slc52a3 (solute carrier protein family 52, member 3): Slc52a3<tm2a(KOMP)Wtsi>/Slc52a3<tm2a(KOMP)Wtsi> PMID:27272163
- Enho (energy homeostasis associated): Enho<tm1Cmwo>/Enho<tm1Cmwo> PMID:25074942
- Ndufa1 (NADH:ubiquinone oxidoreductase subunit A1): Ndufa1<tm1.1Nay>/Y PMID:28506826
- Ppargc1a (peroxisome proliferative activated receptor, gamma, coactivator 1 alpha): Ppargc1a<tm1Aztc>/Ppargc1a<+>
- Pde10a (phosphodiesterase 10A): Pde10a<tm1Smsh>/Pde10a<tm1Smsh> PMID:24101672
- Dhx9 (DExH-box helicase 9): Dhx9<tm1b(EUCOMM)Hmgu>/Dhx9<tm1b(EUCOMM)Hmgu>
- Snx29 (sorting nexin 29): Snx29<tm1b(EUCOMM)Hmgu>/Snx29<tm1b(EUCOMM)Hmgu>
- Dmbx1 (diencephalon/mesencephalon homeobox 1): Dmbx1<tm1Sse>/Dmbx1<tm1Sse> PMID:17873059
- Wfs1 (wolframin ER transmembrane glycoprotein): Wfs1<tm1Koks>/Wfs1<tm1Koks> PMID:24710642
- Qrfp (pyroglutamylated RFamide peptide): Qrfp<tm1Stak>/Qrfp<tm1Stak> PMID:27835635
- Tafa1 (TAFA chemokine like family member 1): Tafa1<tm1(KOMP)Vlcg>/Tafa1<tm1(KOMP)Vlcg> PMID:31689372
- Cideb (cell death-inducing DNA fragmentation factor, alpha subunit-like effector B): Cideb<tm1Pli>/Cideb<tm1Pli> PMID:17646209
- Atn1 (atrophin 1): Atn1<tm1Rexu>/Atn1<tm1Rexu> PMID:19681162
- Npy6r (neuropeptide Y receptor Y6): Npy6r<tm1Hhzg>/Npy6r<tm1Hhzg> PMID:24411939
- Ca14 (carbonic anhydrase 14): Car14<tm1b(EUCOMM)Hmgu>/Car14<tm1b(EUCOMM)Hmgu>

Further genes annotated to more specific terms (9):
- Gpr39 (G protein-coupled receptor 39)
- Alkal2 (ALK and LTK ligand 2)
- Ubb (ubiquitin B)
- Magel2 (MAGE family member L2)
- Oxt (oxytocin)
- Galp (galanin-like peptide)
- Mc3r (melanocortin 3 receptor)
- C1ql4 (complement component 1, q subcomponent-like 4)
- Rxfp4 (relaxin family peptide receptor 4)

Identifier: MP:0011940
Synonyms: hypophagia; reduced food intake
Parent terms: is a abnormal food intake
Child terms with annotated genes: decreased compensatory feeding amount (14)
